Organism: Homo sapiens
Source: Alliance of Genome Resources disease annotations
Evidence codes: IAGP association of genotype and phenotype; IEA electronic annotation

Associated genes (1):
- AFF3 (ALF transcription elongation factor 3): implicated via orthology, IEA based on Aff3 (Mmu) | implicated, IAGP

Disease: KINSSHIP syndrome
A syndrome characterized by developmental delay, impaired intellectual development, seizures, mesomelic dysplasia, dysmorphic facial features, horseshoe or hypoplastic kidney, and failure to thrive that has material basis in heterozygous mutation in the AFF3 gene on chromosome 2q11.2.
Identifier: DOID:0112383
Synonyms: AFF3-RELATED CONDITION; horseshoe KIdney, Nievergelt/Savarirayan mesomelic dysplasia, Seizures, Hypertrichosis, impaired Intellectual development, Pulmonary involvement; KINS; MESOMELIC DYSPLASIA, AFF3-RELATED; MESOMELIC DYSPLASIA, STEICHEN-GERSDORF TYPE
Parent terms: is a autosomal dominant disease; is a intellectual disability; is a epilepsy; is a syndrome; is a Developmental Disabilities; is a Mesomelic Dysplasia
